SDHAF2 (Homo sapiens): relations recorded in MSigDB transcription factor motif sets

SDHAF2 has its expression controlled by AR; CREB1; E2F1; ELK1; GABPA; GABPB1; GABPB2; GATA1; JUN; MAZ; MYOD1; NR1H4; POU3F2; SP1; STAT1; STAT3; STAT5A; STAT5B; TCF3; TFDP1; ZBTB14.